Gene set: Sensory ataxic neuropathy dysarthria and ophthalmoparesis
Species: Homo sapiens
Database: Enrichr library Rare Diseases AutoRIF ARCHS4 Predictions
Set type: genes associated with a disease
Resource: https://amp.pharm.mssm.edu/geneshot/

Genes (200):
ABCC1 ABCD1 ACADVL ACO2 AFG3L2 AKT1 AKT1S1 ALYREF AMDHD2 ANAPC2 ANXA11 AP5Z1 APH1A ATAD3A ATF4 ATP2A2 ATXN2L ATXN7L3 BAX BCL3 CARM1 CCAR2 CCDC71 CDC34 CDC37
CEBPB CENPB CHERP CHMP4B CKMT2 CLASRP CLCN7 CLUH CMTR1 COQ8A CTDNEP1 CTSZ DAZAP1 DCAF15 DDX54 DENND4B DHX37 DHX38 DLST DNAJC5 DNASE1L1 DNM2 DOT1L DPP7 DUS1L
DUSP5 DVL1 EHBP1L1 EHD1 EIF3B EIF4G1 EIF4H ELL EPOP ESRRA ETF1 FASTK FASTKD4 FBRS FBXW5 FHOD1 FKBP4 FLII GAA GADD45B GAK GATAD2A GCN1 GRAMD1A GRINA
GRN HIRA HNRNPL HSPB8 IER3 ILRUN INPPL1 INTS1 IRAK1 KDM5C KEAP1 KIAA2013 KIF1C KLF16 KLHL21 LAMP1 LMOD2 LONP1 LRRC59 MAFG MAFK MAN2B1 MAN2C1 MAPKAPK2 MB
MCRIP2 MED15 MEPCE METRNL MFN2 MGAT1 MOGS MT-ND6 MYBBP1A MYL3 MYO9B MYPN NACC1 NELFB NEURL4 NFE2L1 NFKB2 NOC2L NOP14 NOP9 NPLOC4 NUCB1 OBSCN OGDH OGFR
PABPC4 PACSIN3 PERM1 PES1 PHRF1 PI4K2A PIM3 PLEKHM2 POLRMT POM121 PPAN PPIF PPP1R12C PPP6R1 PPTC7 PRKACA PROB1 PRPF19 PTBP1 PTGES2 PTPA RAB35 RAPGEF1 RELB REXO1
RNF40 RPTOR SART1 SBNO2 SCAF1 SDF4 SENP3 SETD1A SLC41A1 SLC4A2 SMARCD2 SMG5 SPHK1 SUPT5H SUPT6H SYMPK SZRD1 TAOK2 TCAP TICAM1 TMEM259 TNIP1 TNNC1 TOM1 TPCN1
TRIM25 TRIM28 TRIM54 TRIP10 TRMT61A U2AF2 UNC93B1 UPF1 USF2 USP19 VAC14 VPS37C WDR5 WDR81 WI2-1896O14.1 XAB2 YBX3 ZC3H12A ZDHHC5 ZNF592 ZNF598 ZNF710 ZNF768 ZNF787 ZNF865
